PMC6308911-mmc1.xlsx-ChEA IR IGH NGH-Unnamed 41 INSR
Homo sapiens, Enrichr library Rummagene kinases

Study: PMC6308911
Set type: gene sets mined from supplementary tables of open-access papers
Resource: https://rummagene.com/

Genes (11):
DYNC1I1, IGSF8, FRAS1, BCL2L1, LEP, LRRC4C, CD302, ZNF704, RUNX1T1, RAMP1, HNRNPA2B1
